# 7-beta-hydroxysteroid dehydrogenase (NADP+) activity

Organism: Rattus norvegicus
Source: Gene Ontology annotations
Aspect: molecular function
Evidence codes: IEA electronic annotation; ISO sequence orthology; ISS sequence or structural similarity

Catalysis of the reaction: a 7-beta-hydroxysteroid + NADP+ = a 7-oxosteroid + NADPH + H+.

Genes annotated directly (2):
- Hsd11b1 (hydroxysteroid 11-beta dehydrogenase 1): enables, IEA
- Hsd11b2 (hydroxysteroid 11-beta dehydrogenase 2): enables, ISS (has input 7beta-hydroxycholesterol; has output 7-ketocholesterol; part of positive regulation of smoothened signaling pathway); IEA; ISO

Identifier: GO:0047022
Parent terms: is a steroid dehydrogenase activity, acting on the CH-OH group of donors, NAD or NADP as acceptor
